extraction of mislocalized protein from mitochondrial outer membrane
Caenorhabditis elegans, Gene Ontology annotations

The removal of a mislocalized protein from the mitochondrial outer membrane.

Identifier: GO:0140570
Synonyms: extraction of mislocalized protein from outer mitochondrion membrane
Parent terms: is a extraction of mislocalized protein from membrane
Aspect: biological process
Evidence codes: IBA biological aspect of ancestor

Genes annotated directly (1):
- mspn-1 (Mitochondrial sorting homolog): involved in, IBA
